# negative regulation of execution phase of apoptosis (GO:1900118)

Organism: Rattus norvegicus
Source: miEAA, GO Annotations indirect mature

microRNAs (1):
rno-miR-98-5p
